GO term: nuclear-transcribed mRNA catabolic process, deadenylation-dependent decay
Species: Schizosaccharomyces pombe
Database: Gene Ontology annotations
Description: A major pathway of degradation of nuclear-transcribed mRNAs that proceeds through a series of ordered steps that includes poly(A) tail shortening and that can regulate mRNA stability.
Identifier: GO:0000288
Synonyms: deadenylation-dependent mRNA decay; mRNA breakdown, deadenylation-dependent decay; mRNA catabolic process, deadenylation-dependent; mRNA catabolic process, deadenylylation-dependent; mRNA catabolism, deadenylation-dependent; mRNA catabolism, deadenylylation-dependent
Parent terms: is a nuclear-transcribed mRNA catabolic process; is a mRNA destabilization
Child terms with annotated genes: nuclear-transcribed mRNA poly(A) tail shortening (16); deadenylation-dependent decapping of nuclear-transcribed mRNA (7)
Aspect: biological process
Evidence codes: IBA biological aspect of ancestor; IEA electronic annotation; ISO sequence orthology

Genes annotated directly (3):
- ppk26 (PAN complex subunit Ppk26): involved in, IEA
- sup35 (eRF3-like class 2 translation release factor sup35): involved in, IEA
- pan2 (poly(A)-specific ribonuclease complex subunit Pan2): involved in, IEA

Genes annotated directly: involved in, IBA (5):
- puf2 (pumilio family RNA-binding protein Puf2)
- puf1 (RNA-binding protein)
- not1 (CCR4-Not complex subunit Not1)
- puf3 (pumilio family RNA-binding protein Puf3)
- caf1 (CCR4-NOT core DEDD family RNase subunit Caf1)

Genes annotated directly: involved in, ISO (4):
mpf1, mpf2, puf4, puf5

Further genes annotated to more specific terms (18):
dcp2, nhm1, pan3, SPOM_SPBC9B6.11C, mot2, not11, pabp, pdc2, ste13, ccr4, edc1, vts1, not2, rcd1, lsm1, not3, zfs1, dcp1
